regulation of metaphase plate congression
Mus musculus, Gene Ontology annotations

Any process that modulates the rate, frequency, or extent of metaphase plate congression, the alignment of chromosomes at the metaphase plate, a plane halfway between the poles of the spindle.

Identifier: GO:0090235
Synonyms: regulation of chromosome congression
Parent terms: is a regulation of localization
Regulates: regulates metaphase chromosome alignment
Child terms with annotated genes: regulation of attachment of mitotic spindle microtubules to kinetochore (10)
Aspect: biological process
Evidence codes: IEA electronic annotation; ISO sequence orthology; ISS sequence or structural similarity

Genes annotated directly (1):
- Ttl (tubulin tyrosine ligase): involved in, IEA; ISO

Genes annotated directly: involved in, ISS; IEA; ISO (4):
- Mad1l1 (MAD1 mitotic arrest deficient 1-like 1)
- Spag5 (sperm associated antigen 5)
- Dync1h1 (dynein cytoplasmic 1 heavy chain 1)
- Numa1 (nuclear mitotic apparatus protein 1)

Further genes annotated to more specific terms (10):
- Aurkb (aurora kinase B)
- Becn1 (beclin 1, autophagy related)
- Birc5 (baculoviral IAP repeat-containing 5)
- Cdca8 (cell division cycle associated 8)
- Cdk1 (cyclin dependent kinase 1)
- Hnrnpu (heterogeneous nuclear ribonucleoprotein U)
- Incenp (inner centromere protein)
- Kat2b (K(lysine) acetyltransferase 2B)
- Kat5 (K(lysine) acetyltransferase 5)
- Sirt1 (sirtuin 1)
